# sensory perception of taste (GO:0050909)

Organism: Caenorhabditis elegans
Source: WormEnrichr library GO Biological Process 2018
Set type: genes annotated to a Gene Ontology biological process

Genes (11):
- egl-4 (cGMP-dependent protein kinase;cGMP-dependent protein kinase egl-4)
- rgs-1 (RGS domain-containing protein;Regulator of G-protein signaling rgs-1)
- glr-1 (Glutamate receptor 1)
- qui-1 (Protein qui-1)
- gcy-27 (Receptor-type guanylate cyclase gcy-27)
- odr-1 (guanylate cyclase)
- gcy-34 (Soluble guanylate cyclase gcy-34)
- gpa-3 (Guanine nucleotide-binding protein alpha-3 subunit)
- gpc-1 (Guanine nucleotide-binding protein subunit gamma)
- rgs-3 (RGS domain-containing protein;Regulator of G-protein signaling rgs-3)
- gcy-33 (Soluble guanylate cyclase gcy-33;guanylate cyclase)
